Organism: Bos taurus
Source: Gene Ontology annotations
Aspect: biological process
Evidence codes: IEA electronic annotation; ISS sequence or structural similarity

Genes annotated directly (2):
- BMP7 (bone morphogenetic protein 7): involved in, IEA
- BMP4 (bone morphogenetic protein 4): involved in, IEA; ISS

GO term: negative regulation of glomerular mesangial cell proliferation
Any process that decreases the frequency, rate or extent of glomerular mesangial cell proliferation.
Identifier: GO:0072125
Parent terms: is a regulation of glomerular mesangial cell proliferation; is a negative regulation of cell proliferation involved in kidney development
Regulates: negatively regulates glomerular mesangial cell proliferation
